decreased platelet calcium level
Mus musculus, Mouse Genome Informatics, Mammalian Phenotype annotations of single-gene genotypes

decreased concentration in the platelet of calcium

Identifier: MP:0004867
Synonyms: reduced platelet calcium level
Parent terms: is a abnormal platelet calcium level; is a decreased calcium level

Genes whose perturbation gives this phenotype (5):
- Bloc1s4 (biogenesis of lysosomal organelles complex-1, subunit 4, cappuccino): Bloc1s4<cno>/Bloc1s4<cno> PMID:11110696
- Fcer1g (Fc receptor, IgE, high affinity I, gamma polypeptide): Fcer1g<tm1Rav>/Fcer1g<tm1Rav> PMID:12586747
- Orai1 (ORAI calcium release-activated calcium modulator 1): Orai1<tm1Fesk>/Orai1<tm1Fesk> PMID:18952890
- Pik3cg (phosphatidylinositol-4,5-bisphosphate 3-kinase catalytic subunit gamma): Pik3cg<tm1Dwu>/Pik3cg<tm1Dwu> PMID:15705797
- Ptgs2 (prostaglandin-endoperoxide synthase 2): Ptgs2<tm1Unc>/Ptgs2<tm1Unc> PMID:10727451
